microRNA set: regulation of calcium ion transport
Species: Mus musculus
Database: miEAA, miRPathDB GO Biological process mature

microRNAs (3):
- mmu-miR-151-5p
- mmu-miR-16-5p
- mmu-miR-1912-3p
